Ovarian_Berchuck09_7genes_Survival
Homo sapiens, GeneSigDB

Table 2. Genes used in prediction of long-term versus short-term survival in advanced ovarian cancers

Tissue: Ovarian
Study organism: Human
Platform: affy_U133A
Source paper: PMID 19318476, table21

Genes (7):
- DGCR2 (DiGeorge syndrome critical region gene 2)
- PRPS2 (phosphoribosyl pyrophosphate synthetase 2)
- SRPRB (SRP receptor subunit beta)
- RANBP9 (RAN binding protein 9)
- HNMT (histamine N-methyltransferase)
- L3MBTL1 (L3MBTL histone methyl-lysine binding protein 1)
- MAL (mal, T cell differentiation protein (MAL blood group))
